CD177
Homo sapiens, Harmonizome dataset Pathway Commons Protein-Protein Interactions

CD177 molecule. This gene encodes a glycosyl-phosphatidylinositol (GPI)-linked cell surface glycoprotein that plays a role in neutrophil activation. The protein can bind platelet endothelial cell adhesion molecule-1 and function in neutrophil transmigration. Mutations in this gene are associated with myeloproliferative diseases. Over-expression of this gene has been found in patients with polycythemia rubra vera. Autoantibodies against the protein may result in pulmonary transfusion reactions, and it may be involved in Wegener's granulomatosis. A related pseudogene, which is adjacent to this gene on chromosome 19, has been identified. [provided by RefSeq, Apr 2014] (NCBI Entrez Gene Database, 57126)

Link: http://www.ncbi.nlm.nih.gov/gene/57126
Set type: interacting protein
Association: protein-protein associations from low-throughput or high-throughput protein-protein interaction data
Measurement: association by data aggregation

Genes (3):
EWSR1 SHBG KCNIP3
